Gene list: 19074895-SuppTable3
Species: Homo sapiens
Database: Harmonizome dataset GeneSigDB Published Gene Signatures
Study: PMID:19074895
Link: http://genesigdb.org/genesigdb/signaturedetail.jsp?signatureId=19074895-SuppTable3
Set type: PubMedID
Association: gene-PubMedID associations by PubMedID of publication reporting gene signature
Measurement: association by data aggregation

Genes (26):
ATN1 BTRC CA9 CACNB4 CDC42BPA EFCAB13 FLNB HDAC5 HDAC7 ITGA9 KIF17 LIMS1 MAML1 MAPK8 NEBL NPHP4 NRG1 NSF PFN1 PIP5K1C SEMA4C SH3GL2 SPEN TEAD1 TGM2
WASF3
